Organism: Homo sapiens
Source: MSigDB 2026.2.Hs, GO biological process

Members (108):
- MIR200C (microRNA 200c)
- PLCB1 (phospholipase C beta 1)
- CLDN3 (claudin 3)
- KCTD10 (potassium channel tetramerization domain containing 10)
- ZEB1 (zinc finger E-box binding homeobox 1)
- CEACAM1 (CEA cell adhesion molecule 1)
- CLDN5 (claudin 5)
- DSG2 (desmoglein 2)
- BMPR2 (bone morphogenetic protein receptor type 2)
- DLL1 (delta like canonical Notch ligand 1)
- CDH5 (cadherin 5)
- TNF (tumor necrosis factor)
- PDE2A (phosphodiesterase 2A)
- SPTBN4 (spectrin beta, non-erythrocytic 4)
- TJP2 (tight junction protein 2)
- ROBO4 (roundabout guidance receptor 4)
- RAPGEF2 (Rap guanine nucleotide exchange factor 2)
- MIR34A (microRNA 34a)
- FOXP3 (forkhead box P3)
- ACVRL1 (activin A receptor like type 1)
- RAP1BL (RAP1B like (pseudogene))
- GDF2 (growth differentiation factor 2)
- IKBKB (inhibitor of nuclear factor kappa B kinase subunit beta)
- F11R (F11 receptor)
- IL1B (interleukin 1 beta)
- SCUBE1 (signal peptide, CUB domain and EGF like domain containing 1)
- JAG1 (jagged canonical Notch ligand 1)
- MSN (moesin)
- GSTM3 (glutathione S-transferase mu 3)
- HEY2 (hes related family bHLH transcription factor with YRPW motif 2)
- RBPJ (recombination signal binding protein for immunoglobulin kappa J region)
- CUL3 (cullin 3)
- HEY1 (hes related family bHLH transcription factor with YRPW motif 1)
- ATOH8 (atonal bHLH transcription factor 8)
- RDX (radixin)
- SOX18 (SRY-box transcription factor 18)
- MESP1 (mesoderm posterior bHLH transcription factor 1)
- RAP1A (RAP1A, member of RAS oncogene family)
- MIR21 (microRNA 21)
- ROCK2 (Rho associated coiled-coil containing protein kinase 2)
- EDF1 (endothelial differentiation related factor 1)
- PDPN (podoplanin)
- TMEM100 (transmembrane protein 100)
- EZR (ezrin)
- TJP3 (tight junction protein 3)
- NR2F2 (nuclear receptor subfamily 2 group F member 2)
- RAP1B (RAP1B, member of RAS oncogene family)
- AFDN (afadin, adherens junction formation factor)
- TJP1 (tight junction protein 1)
- MARVELD2 (MARVEL domain containing 2)
- ACVR2B (activin A receptor type 2B)
- TIE1 (tyrosine kinase with immunoglobulin like and EGF like domains 1)
- APOLD1 (apolipoprotein L domain containing 1)
- PROX1 (prospero homeobox 1)
- MIR1-1 (microRNA 1-1)
- VEGFA (vascular endothelial growth factor A)
- COL18A1 (collagen type XVIII alpha 1 chain)
- F2RL1 (F2R like trypsin receptor 1)
- PROC (protein C, inactivator of coagulation factors Va and VIIIa)
- FBN1 (fibrillin 1)
- ROCK1 (Rho associated coiled-coil containing protein kinase 1)
- MIR495 (microRNA 495)
- NOTCH4 (notch receptor 4)
- KDR (kinase insert domain receptor)
- MET (MET proto-oncogene, receptor tyrosine kinase)
- MIR99B (microRNA 99b)
- MIR150 (microRNA 150)
- STC1 (stanniocalcin 1)
- PROX2 (prospero homeobox 2)
- NRG1 (neuregulin 1)
- ICAM1 (intercellular adhesion molecule 1)
- TNFRSF1A (TNF receptor superfamily member 1A)
- ADD1 (adducin 1)
- RAP2C (RAP2C, member of RAS oncogene family)
- SETSIP (SET like protein)
- BTG1 (BTG anti-proliferation factor 1)
- FOXJ2 (forkhead box J2)
- BMP4 (bone morphogenetic protein 4)
- MYADM (myeloid associated differentiation marker)
- AMOTL2 (angiomotin like 2)
- PPP1R16B (protein phosphatase 1 regulatory subunit 16B)
- S1PR2 (sphingosine-1-phosphate receptor 2)
- RAPGEF1 (Rap guanine nucleotide exchange factor 1)
- VEZF1 (vascular endothelial zinc finger 1)
- S1PR1 (sphingosine-1-phosphate receptor 1)
- RAPGEF3 (Rap guanine nucleotide exchange factor 3)
- MIR181A2 (microRNA 181a-2)
- NRP1 (neuropilin 1)
- RHOB (ras homolog family member B)
- HPSE (heparanase)
- MAGI1 (membrane associated guanylate kinase, WW and PDZ domain containing 1)
- MIR181B1 (microRNA 181b-1)
- DSP (desmoplakin)
- BMP6 (bone morphogenetic protein 6)
- FSTL1 (follistatin like 1)
- SMAD4 (SMAD family member 4)
- ACVR1 (activin A receptor type 1)
- CLDN1 (claudin 1)
- SOX17 (SRY-box transcription factor 17)
- NOTCH1 (notch receptor 1)
- PDE4D (phosphodiesterase 4D)
- ZDHHC21 (zDHHC palmitoyltransferase 21)
- PECAM1 (platelet and endothelial cell adhesion molecule 1)
- MIR10A (microRNA 10a)
- VCL (vinculin)
- S1PR3 (sphingosine-1-phosphate receptor 3)
- MIR199B (microRNA 199b)
- KDM6B (lysine demethylase 6B)

Gene set: GOBP_ENDOTHELIAL_CELL_DIFFERENTIATION
endothelial cell differentiation
Exact source: GO:0045446
